PIRENPERONE
Homo sapiens, Probes & Drugs

Targets (21):
- ADRA1A (adrenoceptor alpha 1A): biochemical pActivity 7.7
- ADRA2C (adrenoceptor alpha 2C): biochemical pActivity 7.92
- CHRM1 (cholinergic receptor muscarinic 1): biochemical pActivity 4.95
- CYP2D6 (cytochrome P450 family 2 subfamily D member 6 (gene/pseudogene)): biochemical pActivity 5.1
- CYP3A4 (cytochrome P450 family 3 subfamily A member 4): biochemical pActivity 4.7
- HPGD (15-hydroxyprostaglandin dehydrogenase): biochemical pActivity 4.72
- HTR1A (5-hydroxytryptamine receptor 1A): biochemical pActivity 5.6
- HTR1B (5-hydroxytryptamine receptor 1B): biochemical pActivity 5.18
- HTR2A (5-hydroxytryptamine receptor 2A): biochemical pActivity 9.26
- HTR2B (5-hydroxytryptamine receptor 2B): biochemical pActivity 9.26
- HTR2C (5-hydroxytryptamine receptor 2C): biochemical pActivity 9.26
- HTR7 (5-hydroxytryptamine receptor 7): antagonist; biochemical pActivity 8.35
- KDM4E (lysine demethylase 4E): biochemical pActivity 4.53
- KMT2A (lysine methyltransferase 2A): biochemical pActivity 4.4
- MAPT (microtubule associated protein tau): biochemical pActivity 4.4
- MEN1 (menin 1): biochemical pActivity 4.4
- PKM (pyruvate kinase M1/2): biochemical pActivity 8.2
- PMP22 (peripheral myelin protein 22): biochemical pActivity 4.12
- SMN1 (survival of motor neuron 1, telomeric): biochemical pActivity 7.75
- THPO (thrombopoietin): biochemical pActivity 4.7
- TSHR (thyroid stimulating hormone receptor): biochemical pActivity 5.4
